microRNA set: Pbx3
Species: Mus musculus
Database: miEAA, miRTarBase mature

microRNAs (4):
mmu-miR-124-3p, mmu-miR-7b-5p, mmu-miR-297a-5p, mmu-miR-340-5p
